MEF2A (myocyte enhancer factor 2A)
Homo sapiens, RegNetwork

Targets (1860):
CLCNKA, CCN1, IL21R, KLK5, PRELID3A, IKZF3, MIR4642, CMSS1, PSMD6-AS2, GLIS3, LCP1, REM2, CDK5RAP2, ANXA5, MYT1L-AS1, ACTB, STIMATE, PON3, TRPM4, SERPINB3, CCL3L3, MIR3939, RNU6-19P, MAB21L2, TRAF3IP2-AS1,
PLA2G10, RTBDN, MS4A1, TRAF3, THAP5, ACTR1A, PITPNC1, DEGS2, FGR, REM1, INPP5B, TIGD4, LSR, AKAP5, INTS6, TFAP2B, OR8B12, AKIRIN2, PERP, PDPN, FBXW7, SETBP1, ANKH, NYAP2, KIF20A,
PPCS, DIAPH3-AS2, MME, EGFLAM-AS4, RASL11A, RPS6KB1, STEAP2, RABGAP1L, SCGB2A2, TSPAN14, GGNBP2, PTGES3L-AARSD1, ZBTB7B, APLF, MYH6, SP1, CEP55, MIR1470, MYT1L, SUOX, POP1, LAMC2, SDR16C5, NTF4, MIR4471,
PM20D2, TXNRD1, UBFD1, RUBCNL, TRPS1, TLR7, TIPARP, ELAVL4, APPBP2, MIR5690, ZNRF3, ARL17B, ZFHX4-AS1, CTSV, PLCB4, TEAD1, RRAGA, GRIN2B, EARS2, COL8A1, ATF7, LRRTM2, MIR3143, GSN, PYGM,
ACRBP, ICAM3, RBM10, SULT2A1, MINDY1, UPK1B, PATL1, FAM110D, CIRSR, ARHGAP27, GNGT2, SMPX, POLDIP3, MIR222, MYOD1, P2RY10, LINC02239, DLX6-AS1, NOVA1, OSTN, TNNC2, USP43, KCNIP4, RUNX3, YWHAQ,
C19orf33, MIR107, NIBAN3, CREB5, SNX13, PIK3R1, LOC283856, RECQL5, AMPD1, HRC, LRRC14B, ICOS, IL17B, ATP13A3, GPR55, GRHL3, KRTAP4-12, RLIM, ASIC5, ESRRG, IL1A, NDRG2, CDH19, MMP10, DSC2,
TRPC5, BCLAF1, WDR88, MIR1287, LIMS3, XG, LRRC24, HACD1, EPS15L1, SEC16B, USP34, GJD4, IL2RG, MIR671, WFDC6, MAFB, ARHGEF6, LOHAN2, MIR548AV, DR1, RASGRP3, HLA-DQA1, LDLR, MIR3122, MILIP,
PID1, MIR3912, C16orf54, AQP11, TLL1, PPP1R3A, TENT5A, PGK1, MDGA2, RHOH, PPM1D, MIR4509-3, TLDC2, PDLIM5, LRRK1, RNU11, ARR3, HOXA1, AFAP1L2, NRAP, ERVMER34-1, PIGL, SEMA3C, SLC16A14, SP3,
KLHL4, NUDCD1, ZC3H7A, TRHR, RGS3, PAPOLG, CASP12, SP5, BTLA, EML2-AS1, WDFY3, GSC, RETREG1, CTNNA3, CLDN5, ABCA17P, ACVR2A, CA2, TAF11, AK8, INHBE, BRD2, B3GNT5, GABRA4, JAM3,
TFAP2A-AS1, HLA-DMB, ARHGAP26, SMYD1, NEGR1-IT1, HAO1, RCAN2, ANK3, MIR3169, EHD1, THBS2, H2AC16, MIR192, IRAK1, VSIG1, RALY, NREP, MSL3, MIR218-2, MIEF2, FBXO11, MIR548Y, CNOT6, SESN1, YARS1,
ZNF691, FGD2, LOC100505716, MAP3K8, PHLPP1, STYXL2, DUOXA1, TRIM33, ZC2HC1B, KANSL1, PLAAT1, SORL1, COL2A1, CCDC149, TBC1D10B, LRP5L, TIMM21, LSM14B, PCCA-AS1, RDX, CRYBG1, LINC01592, KREMEN1, NCF4, SPDEF,
XK, GPRC5D, SNORD56, NBEA, ACTMAP, ALPK2, TCF4, KCNJ2-AS1, RSPO3, PROM2, TGM1, FCER2, TACSTD2, LSM6, DSG1, SPAG11B, DNAJA4, NONO, CRIPT, MAST1, NOS1AP, ALOX12B, NPAS3, MRAS, MSX2,
EFNB2, ZNF469, TMBIM4, NDST4, SCARNA12, CD59, RGS10, SMG6, ZFP36L1, ORC4, CNPY2, IL10, GPC2, IL1B, ACTR10, PHACTR1, TLR6, RSPH1, TMEM243, ZBED5, STARD13, CD22, GYG1, AATF, MED9,
KCNK15, CACNG4, KLF3-AS1, TRAPPC9, CDC42SE1, CDK5, HSPB1, ZIC1, ZBTB32, LRRC39, SLC25A11, TDRD1, ADM, FRMPD1, ACIN1, CA12, FAM86JP, DLX6, PITPNM1, PDP1, MIR5192, GNB4, GLRA2, KANK2, PTP4A2,
CDIN1, KLF6, NFX1, MIR3926-1, SLC22A8, SMARCA2, MIR324, LOC100506368, ROCK1P1, EBLN2, KPNA3, EYA1, TRMT10A, KIAA0825, APP, LINC00710, AREG, ALOX5AP, STRADB, MAP4K3-DT, SENP8, H2AC13, TFB1M, EMP2, BCAR1,
OR5T1, MIR455, ZNF536, HS3ST2, FRA10AC1, SEMA6A, MYPN, TRAF6, OCIAD2, INPP4A, COL27A1, SNORA70F, LAPTM5, ACTC1, RAB11B-AS1, MIR634, LONRF1, H2AC21, ZFP36, DSC1, ADAMTS4, SEMA7A, LINC00538, COL12A1, IRF2,
MEOX1, LYPD5, SMG9, H2AC25, CCNK, KLK6, HCAR2, KCNJ9, GARIN6, MRPL43, GADL1, FLJ42351, FANCA, CSRNP2, PTGER2, MIR4262, HAUS3, MIR5702, BMP5, GJB3, PLPP6, DUSP13B, LINC01588, MAP4K5, CCIN,
LINC01973, EPHA5-AS1, SLC2A4, MBIP, NPY5R, FMOD, MANSC1, SKAP1, URI1, OFD1, FAM193A, BSX, STIMATE-MUSTN1, WDR44, NKG7, TDRKH, ELOVL4, ACTA1, ARHGAP32, AFDN, SMAD2, DGAT1, MB, CCDC80, LMCD1,
RND3, NPNT, OR2A42, NCAN, MNT, DACT3-AS1, PACS1, STX17, TECRL, PEA15, SATB2, ARID5B, DDX1, TEX35, C1QTNF7, H1-1, DOC2GP, MIR4509-2, C1orf74, ROCK1, PRKD3, ZFP57, GPR75-ASB3, VIRMA, HMGN5,
HIP1R, MIR1-2, CAPN3, CLNK, RASD2, ADGRF4, OR10K2, S100A13, PRPF38B, SERBP1, PFN1, SNHG28, PCDHGA12, POLR3GL, ANAPC1, DSCAML1, ARPC5L, NECTIN3-AS1, CNFN, SH3KBP1, BCL9, CCL3, STON2, H2AC15, HMG20A,
PRKAG1, SHANK1, P2RY2, TNN, CAPN1, OGFRL1, ANKRD27, PPP1R9A, CNEP1R1, PEX26, ERBB4, HOXC5, ST14, KLHDC1, PTPRR, SBSN, RHOB, NEK6, PTPN21, KLHL32, IRAG1, PRKCB, DENND1C, TNFRSF13B, ABCC3,
MAN1A2, WNT10B, PRMT1, HEPHL1, TGM3, AKIP1, FERMT1, PHOSPHO1, MIR219B, TLCD3B, LRRC20, NCOA3, ACOT2, LOC100506472, MTMR11, PTH2, SLC35D4, SMAD7, DPYSL3, CCDC91, PDGFA-DT, SNORD68, NEAT1, LOC148696, CCDC34,
CHRM1, RFX3, SLC4A1AP, FLI1, CAMK4, ADGRA1, RNU12, EXOC3L4, LRRC8C-DT, SNORA3B, TRPM3, ADAMTS15, PHLPP2, LDHA, DZIP1L, EIF3A, MARCHF3, FBXO40, PPARGC1A, IRF6, CHI3L2, INPPL1, FHOD1, SH3BP2, NEUROD1,
TNFSF4, PAX3, SLITRK4, ZNF503-AS1, S100A4, RPTN, FCRL5, KIRREL2, IL27, ZPBP2, VCP, IFT70B, CLCA2, NCAM2, MIR770, MIR4795, SNORA70C, RNU6-34P, LIX1L, COL5A2, BRF2, KLK11, PSD, SERPINB13, CSMD3,
SNAP25, IFT81, SIK3, ZNF362, EPGN, METTL6, CD86, GPRC6A, MTX2, RNU6-16P, KLHL41, C2CD2L, TPM3, GPR65, GJB4, SEMA3E, NPAS4, COX6A2, OR5K1, STAC3, ASCC2, PRICKLE1, ID3, H2AC1, DNAH9,
CENPL, PDHA1, FCHSD1, TNNI1, SCHIP1, KLK10, FBXO22, BTRC, LINC01940, DRC5, BATF3, ZBTB18, FBLN5, CYTIP, AIFM1, INPP4B, NFKBIZ, AKIRIN1, EGFR, DUOX1, LIMCH1, JUP, MEIS1, KLLN, GALNT14,
ART5, MIR5584, GAB2, HSPA4, LINC01093, HOXA-AS3, RAB38, ITGAL, BRIX1, MIR550B1, HOXA11-AS, ALOX15B, NR0B1, LAMB3, NDUFAF5, MIR574, PLXNB1, AFTPH, PDGFRA, CCL3L1, CD79A, SCAI, IDH2, LOC375196, EI24,
CBLN4, FXYD3, ALG3, SNORD8, MIR27A, CCDC18-AS1, CPXM2, LARS1, CHM, ACSL6, SNORA80E, DNMT3A, LOC100507547, WNT16, MIR569, IGFL1, MAP7D3, LPGAT1, MYOM1, DNAJB2, UMPS, DYRK1A, CD72, MCF2, MIR4715,
ARHGAP15, C21orf91-OT1, GPR15LG, RNU6-31P, CELF1, ZBED6, BRCA1, RREB1, SORBS2, MYO1C, LHFPL3, GCNT4, RASSF8-AS1, ATN1, PIM2, UBE2J1, ASB11, PLEKHM2, HLA-DRA, UBQLN4, TRDN, OTX2, KLC3, FUT8, PIK3C2A,
SUMO1, POC1B, RUNX2, PRKCE, TMIE, LINC02381, DALRD3, KCNJ18, SGK3, ULK4P2, UACA, ELAVL2, RBM25, ANKRD1, NRGN, IL4I1, IL36G, GNAQ, LRRTM1, TMSB4XP8, PURG, PSMB9, LYZL4, ATOSA, SNORD57,
DIS3L, CDK5R2, ARL17A, EIF4A2, PALLD, CFAP92, H2BC20P, FOLH1B, PAK6, CEP15, NECTIN4, CCDC59, SPIB, GPR132, LOC100129917, TRAF1, BRD8, GAST, SGO1-AS1, PSME1, CHMP1B, KRT80, LITAF, CAVIN4, ZNF664,
MIR4711, TIMP2, PTHLH, LARS2, GPR52, GJA1, SDE2, SCN4B, HSH2D, LINC00515, KANSL1L, PRKAG3, SLC6A6, CRYZL1, CLU, SYNPO2, ALCAM, CXCR3, LINC00208, ELMO2, DES, DIO3, SPATA45, NCOR1, PABPC5,
LINC00602, DLEU2, PBX3, CNTN3, HIVEP1, SPEF1, IFTAP, MICU2, H2BC1, PRNP, YAP1, PHB2, FRMD6, ADTRP, NRSN2, APBB1IP, SNF8, PLPP7, INPP5K, PPP1R13B, RAB2B, PTPN22, LMO1, MIR1200, GPC6-AS2,
CPT1B, RPS6KA5, LY9, JUN-DT, MIR30C1, ITGA10, ZFHX3, PRP4K, RCOR1, CNBP, NNT, LINC01551, KDELR1, MIR4999, FRZB, SAMD13, MID1IP1, MIR548H4, PYCR1, C1QL3, SMCR5, ANXA3, OTUD4, PAX9, OR7E156P,
LINC00486, TLCD5, SPRYD4, HLA-DPA1, NOL4L, C3orf36, CDYL, XIRP2, NMT1, CUL9, CTNNB1, OPTN, COL9A2, SYNPO2L, SRCAP, NR2F2, IGFL3, SULT2B1, IRX4, MIR4297, SMTNL1, RPL36AL, LY86, TOX2, PCDHGB8P,
SCOC, FOXH1, KRT18, IQCE, H3C1, LMOD2, KRT31, KRTAP2-2, PITPNM2-AS1, CD37, MAB21L3, SERPINB7, MIR23A, C1orf54, RASSF8, MAP3K10, MIR4533, NKX1-2, DACT3, EIF4E3, NSRP1, BMP10, KLHL40, DCAF13P3, RMDN2,
SYNCRIP, SNRPEP2, DDX17, PPP2R5A, ZMAT4, CSF2, QARS, AAMDC, ARF6, ITGAX, RASGRF1, PCDHB15, MIR4666A, MAP3K5, LINC01010, ZBTB10, TNNT3, CAPS, SLC38A7, MIR4270, ESR1, PLXNC1, RHCG, OC90, SIRPA,
MLIP, LAMTOR3, SLC25A34, SAXO2, KLF7, MAD1L1, DARS1, ITGB4, MEOX2, ZRANB1, NEK10, INTS4P2, STIP1, ZC3H12B, NT5C, BMP4, MAEL, PTCHD4, TBC1D5, SH2B3, LRRC4C, SMIM5, ANKRD40, CUX1, FCRLA,
HECTD4, MAPRE2, HYPK, PRUNE2, PIK3C2B, H2AC6, GNA15, RD3L, OIP5-AS1, LOC100507205, RASGRP2, NKIRAS2, PCED1A, SGCA, ARHGAP18, UBC, LOC100240734, CPAP, FOSL2, TOB1-AS1, VGLL1, RCL1, MALAT1, LIMA1, PPARA,
KBTBD13, DMD, TTC33, DGKD, NFATC2, MIR194-2, H3C3, FGF12, TSPAN12, DDIT3, YRDC, MRPS18A, HMSD, MACROH2A2, CFAP126, ULK4P1, RNU6-33P, OSBPL2, METTL21C, LOC100506422, PYY2, RAB11FIP2, LINC00051, ABCB7, PPP2CA,
ITGB1BP2, TMTC2, CWH43, HOXC6, WIPI1, ACOT1, R3HDM2, DSG2-AS1, EGR2, SLITRK2, TENT5D, ASB12, NAPSA, LIMS3-LOC440895, TP53AIP1, CHD6, SLC6A13, SERPINB5, S1PR1, MIR21, H4C1, APOBEC3H, SIK2, THRA, RIPK4,
SLC3A2, PAX6, CAP1, SNED1, APOBEC2, FLNA, ATP6V0D1, PPP1R15A, MIR4740, SARNP, MLPH, SCN1A, KLK8, EXTL1, UCKL1-AS1, SPN, ZBTB40, CDKL5, RUNX1T1, LAMA3, KRT17, FUT3, ELP2, MEG8, RETREG3,
SOBP, LMOD3, NRP2, MIR128-2, RAP2B, CLEC2D, CLRN1-AS1, IKZF2, SOX2, CRTAM, CCDC40, LRRC8C, POU4F1, CYP1B1, NPTX2, APLP2, STX5, CUL3, LOC100506071, ARX, APBA1, RHOBTB1, GPR75, ENPP1, AXIN2,
H2BC17, GNAZ, FRMPD2B, ENO3, FZD10, FST, FTSJ1, GPR108, TNFRSF17, EHF, PLXNA2, OR2A1, TBC1D16, PRR5L, IGSF1, MIR432, VPS39, USO1, KTN1, MIR4426, MEF2D, SEC14L1P1, FAM110A, TCEAL7, RAD1,
SYNC, SERINC5, SCEL, ZCCHC7, GPR183, YWHAH, WNT2B, RPL7, BCAS1, S100A3, MIR4500HG, MYO1B, KCNK9, SORT1, KCNN1, GDNF, PLD3, CASP3, TRIM69, VEPH1, HPX, TUBGCP4, RFFL, MIR718, ST3GAL1,
LOC100129617, SERPINB10, KMT2E-AS1, FCRL2, PKP1, WDR35, MIR125B1, MIR4484, MAP3K20, LBX1, ABCB5, RIPOR1, FITM1, IL20RB, GCK, RRAS2, LOC100270804, MCTP2, RASAL2-AS1, HOXB-AS3, GRAP2, BBOF1, SPA17, MYOCD, PPP1R3C,
PDE7A, FRMD6-AS2, SEC24C, GPR153, DYM, ADAMTSL3, LCAT, GLIS2, MYL5, DPAGT1, MIR153-2, MIA2, MIR7-1, SLC8A3, TMSB4X, DIAPH3-AS1, RPS25, ONECUT1, LINC00670, LDB1, RNF222, ACVR1, CDC42EP3, KTN1-AS1, PDE1B,
PCSK1, PTCH1, SCARNA11, FMN1, ASB16, CASP7, ACTN3, SERINC2, STAG3, RPA1, HLA-DRB1, RBFOX1, TMCC3, SERPINH1, BROX, RGS4, OR5K3, CPEB4, FLNC, PELI2, KRTAP5-1, LINC00446, DRAM2, MAPK7, MIR3606,
CLDN1, LRIT2, MIR190B, SEMA5A, PGCKA1, CENPP, TENM1, GFI1, SLC2A5, HLA-DQA2, LGALS7, BCL2A1, BMPR1A, HOXA3, HDAC5, ACE, VGLL4, LOC100126784, HVCN1, SMAD4, LUZP1, PLCG2, CCNL1, LINC00114, LIMS4,
PHF1, SERPINE2, ITGB7, CBX2, RTL6, KCNJ13, MBD5, HCST, CD44, UBE2W, ZMYND11, VAMP3, TRAPPC4, GTF2I, SYT1, SERPINB2, ZBTB7C, TMEM200C, ASTN2, ARHGAP5, C8orf34, CYP2E1, SLMAP, FILIP1, RAPGEF6,
GATA3, GNAO1-AS1, INTS13, MIR301B, PARTICL, MYOG, CELF4, AGR3, NHERF2, RAG2, DMKN, EP300, CCDC9B, MTX1, NXPH4, SFXN2, RBM24, NUCLEOLIN, CALML3, FEZF2, ANKS6, GCLC, FOS, RPL13, METTL25,
RTL9, HDAC4, RTL1, DBNDD1, GRIN2C, MIR1258, ST3GAL4, CSK, GARIN5B, FOXP1, LOXL4, NET1, OXR1, ARHGAP21, GSDMA, MIR583, PRKACB, OR8D2, WDR54, PRICKLE2-AS3, PLAG1, LINC01625, PTPRK, YY2, MIR5002,
CCNB1IP1, LINC00640, MIR136, POU2F2, MUC1, OR2K2, H2BC12, ALDH16A1, TDP1, SEL1L3, MRNIP, CD70, RXRG, PHTF1, G0S2, SMAGP, PRDM1, MIR5004, SULF2, STAT4, MREG, SSBP3, PDE4D, LGALS8-AS1, PTH1R,
CEACAM21, ZC3H7B, NEURL4, HOXC9, MYH14, MEF2A, DUOX2, SLFN14, CEMIP2, PPP1R12A, HOXA9, PRRT1, DDX47, KIAA0087, CA14, MIR548AO, KCNA7, LTAP1, LAD1, SLC7A11-AS1, MAP1LC3B2, DENND4A, HLX, FSD2, COL13A1,
MYL2, CD74, LINC00671, H2BC21, POFUT1, IGFLR1, MIR5582, VKORC1, TET3, TBXAS1, KLK9, HDAC9, HLA-DPB1, CCDC28B, MCAM, IFIT1, LHX5, DAZAP2, LINC02525, MAP2K3, IL25, FAM114A1, PCDHA8, SLC8A2, ALS2CL,
TSC22D3, MIR4260, DLAT, ASIC4, MIR3188, AUTS2, HOTAIR, KRT4, CASP14, RASAL3, MIR1284, ENAH, LINGO1, UBALD2, ASB18, AP4B1-AS1, COL7A1, JSRP1, SLC12A5, CCN2, DMRT2, FAM53B, TCHHL1, AP3M1, CAPG,
KLHL38, GPR15, UBA3, TPPP2, AMZ1, PCDHGB6, H3C10, LINC00544, FAM13A-AS1, SOST, CYB561A3, KCNK10, FBXL22, GMPR2, ARHGAP36, GABRB3, COG2, MGLL, CFLAR, CTXN3, SNHG3, IFI27, KRT75, SLC6A7, CHST9,
ITM2A, COQ6, WDR74, MIR1251, OR13C3, CLLU1, THSD4, TRIM10, ATP2B1-AS1, PLEKHS1, LOC574538, SELENOI, LIN28B-AS1, IL18, LIMS1, KBTBD8, LRPPRC, MXI1, BHLHE40, MIR130B, H2AC14, TCEA3, CXADR, PRR15L, PTPRB,
LGALS7B, MYO18A, DAPP1, HIBADH, SLC24A2, PALM2AKAP2, MIR617, NRXN3, TLR1, UTP3, EVL, HELT, C8orf82, TMEM266, NDUFAF3, INSC, THBS1, SRGAP2B, ZNF382, GOLGA7B, NINJ2, CCDC141, PMP22, MIR1204, GJB5,
ALDH4A1, HECA, NR4A1, TIFA, STK40, SIAE, CAPNS2, MYO16-AS1, CDKL1, CMTM5, MIR139, ABCC9, GBX2, GAL3ST3, DENND2D, MIR221, MRPL24, PANK1, ASCL1, MIR3668, CASQ2, ANO5, HRK, H2AC12, LOC100288846,
AKAP8L, SESN2, CAPN8, GLRA4, ANKS1B, EDN1, NOL4L-DT, CALML5, ERG, CYP4X1, SMPD3, ZNF143, RAD51AP2, ACTN2, HAPLN1, SLC13A3, MB21D2, NCAM1, ZFAND5, KRT13, KCNK1, COPS7B, FAAP20, CHRFAM7A, CIITA,
JADE2, PHOX2B, INAVA, EVA1C, MIR4264, CARINH, SOCS2-AS1, CDH2, DPPA2P3, EFL1, CASQ1, RNF133, ARPC1A, CHST8, GJD2, H2BC4, CEACAM6, MAPK14, MSL2, LZTFL1, ARL6IP5, MIR191, MIR10B, TSHZ3, DTX4,
CCN6, MIR30E, CPNE5, PDE6D, RAX, TRIM9, CEACAM5, STAU2, FOXA1, EPHX3, KRT19, KANSL1-AS1, TMUB2, DSC3, MSS51, OR5K2, ZNF385B, DUSP22, EFNA3, HULC, LINC00881, CDK8, SNORA3A, LRP5, PCDHGB4,
LINC00924, PTPN3, CHD4, DSG3, CREBL2, HSPB9, IRAG2, LINC01591, COX6B1, IRS2, TBC1D1, BCAS4, PTPRC, STT3B, CBX5, MIR581, APLN, DACT1, SAMD4A, TUBA4A, ADCY2, FLJ44635, IL23R, TMEM182, ADGRF1,
PCM1, ATP6V1E2, CNTN2, MYF6, CELA3A, C11orf96, MEF2C, SNCA-AS1, MYLK, SDR42E1, ST6GALNAC2, CD36, NTF3, SAMSN1-AS1, DMRTA1, TSPO, ZSCAN20, AMMECR1, MAB21L1, IL12RB1, INHBA, AGR2, PBDC1, DDAH1, OR5K4,
GCG, BLK, ANO4, PEX7, MIR4509-1, MTMR6, GJA3, ZDHHC24, FAM86DP, HLA-DQB1, LHX9, TTN, CHCHD7, MRLN, MIR9-2HG, MIR4285, ITGA7, MTAP, LRRC15, FAHD2B, ARLN, RGMA, BICDL1, SLC45A3, HARS2,
HLCS, MBNL1-AS1, RUNDC1, CAMK2B, SCIMP, SETD7, NRF1, MIR4729, MIR766, SNX14, PTPN6, MAPDA, RUFY3, SP140, TRIM72, TMEM154, PCDHGA7, SPECC1L, IL1RN, PDGFC, CELF2, DCAF5, HSPA14, CLDN20, TMEM187,
KRT15, TMPRSS15, CORO1A, ARHGAP45, BHLHE40-AS1, MAX, FZD10-AS1, H2BC13, PLEK, ART3, PLCD4, LINC01845, COX6A1, KCNQ3, TENM4, H2BC3, LYZL1, OR51G1, RHOF, MRPS23, TAF5L, ZNF365, MRPL48, RFTN1, USP2,
GPR18, RHOBTB2, ITGB1, MAML2, ABR, ZNF503-AS2, FBP2, CCSER2, HOXB3, KRT16, GAN, KRT14, CDNF, CELA3B, TNS4, WWOX, NISCH, ABCD2, KRT6B, USP31, LURAP1L, EXTL2, SLC10A5, H2AC11, C12orf42,
ZYX, LAT, ADCY8, H2BC5, CD19, SPTBN1, MIR4284, HLA-DMA, LOC646903, YJEFN3, UQCC4, SLC26A6, FOXP2, TBC1D25, OCRL, RCC1, TLR10, GFY, C12orf57, KRT6C, COL11A2, SNX12, MAN1A1, CLCN1, HOXD4,
PROK2, TBX21, MIR4637, LINC01121, MIR3913-2, VWC2L, RGS7BP, GOT1, DLK2, LINC02909, UBL3, MIR129-2, RPE, SPRR2A, HOXA4, TIGD3, WHAMM, ADAM23, LRRD1, LINC01549, HOXC13-AS, P2RY11, RHOA, USPL1, KRT83,
TMEM150C, SLC9A5, LIPG, LTB4R2, DCAF17, ACADVL, MGC2889, KRTAP9-1, JUN, PPP1R7, ZNF664-RFLNA, ITPKB, KRTDAP, LOC643542, MORC2, PDE4DIP, CLVS2, CPS1, IGIP, FTMT, ANO1, ASIC2, MIR4492, NTM, ERCC1,
MIR5579, RAI1, MIR425, TBPL1, CXCR1, TSPOAP1, SLC25A46, PYGL, ATP1B1, PP12613, BCS1L, VSIG8, KLK7, CELSR1, LINC02902, TGFB2-AS1, DNAI1, MARK1, CPO, H2AC20, FOXN3, FSHR, TFAM, TNNI3, IFT70A,
PIGC, SATB2-AS1, ACSL4, TGIF1, ARHGEF25, ADAM32, H2BC26, KCTD6, LINC01915, GCSAM, PROSER1, PTGES3L, GFRA1, PPIE, SIPA1L1, GRM7, FGF13, FAM117A, MIR670, TAS2R1, MIR423, C17orf100, FOXN3-AS1, ARHGEF2, KLHL31,
TMEM222, ZFAND3, SLC7A8, TP63, C10orf71, JMJD4, DLG2, TPT1-AS1, S100PBP, SLC16A1
